Organism: Rattus norvegicus
Source: Rat Genome Database disease ontology annotations
Evidence codes: ISO sequence orthology

Genes annotated directly (1):
- Pthlh (parathyroid hormone-like hormone): ISO from OMIM; ISO from ClinVar PMID:25741868

Disease: brachydactyly type E2
A characterized byautosomal dominant inheritance of short stature, tooth abnormalities, and short metacarpals and metatarsals that has material basis in heterozygous mutation in the PTHLH gene on chromosome 12p.
Identifier: DOID:0110976
Synonyms: BDE2; PTHLH-RELATED CONDITION
Parent terms: is a genetic disease; is a Congenital Foot Deformities; is a Congenital Hand Deformities; is a Growth Disorders; is a Brachydactyly, Type E
